Organism: Homo sapiens
Source: Harmonizome dataset DISEASES Text-mining Gene-Disease Association Evidence Scores
Set type: disease
Association: gene-disease associations from automated text-mining of biomedical literature
Measurement: association by text-mining

Genes (193):
MTHFR, CBS, F5, MTR, BHMT, PROS1, SERPINC1, MTRR, F2, AHCY, CTH, NOS3, MMD, CRP, ALB, MMACHC, CASR, F8, GNMT, SOD2, TIMP4, APOE, PON1, TCN2, PLG,
SERPINE1, MTHFD1, MMP9, DECR1, CAPZA2, GPX1, COMT, CAT, TBCB, APOA1, BLMH, DDAH1, NNMT, THBD, HDHD2, PEMT, MARS1, MMP2, LPA, VCAM1, APOB, CCL2, INS, NCALD, VWF,
GPX5, GPX4, BHMT2, DDAH2, CD320, SLC43A2, F3, NPHS2, DNMT1, TXN, CYBA, TIMP1, ABCD4, CBLIF, CBX1, CST3, PLAT, NOX4, GJA5, KNG1, SERPIND1, PPARG, TTR, COG2, CSN1S1,
NPHS1, SHMT1, CASP3, FOLH1, MPST, AKT1, ICAM1, DDIT3, SELP, INMT, F7, ATP5PD, MAT1A, ACE, SELE, DUOX1, CBL, GLOD4, CHDH, DUOX2, ATP5F1D, ENOSF1, SHD, NFKBIA, ANXA2,
LDHD, UNG, EDN1, NT5E, FEV, PTPA, RPS3A, LOX, PRDX2, COX5A, IL6, GAMT, CYB5R2, MTHFD2, TFPI, SREBF2, MMUT, NDUFS8, HRG, ALDH1L1, WDR1, SLC19A1, GCLC, BGLAP, SUPT20H,
DYRK1A, AK1, TNF, GRM5, PCMT1, CYP4F22, PDHB, CDH5, SOAT2, TJP1, XBP1, PSME1, PSEN1, TYMS, NRGN, PROC, CPB2, ST8SIA1, ATF6, TCN1, PCBP1, BCHE, OR3A1, JUN, FOLR1,
STMN1, NOS2, COPB1, GJA1, SREBF1, BEND3, MTHFD1L, C12orf57, LASP1, XPO4, ANXA5, FADS2, GSR, TGFB1, CXCL8, BACE1, BBS9, UBR5, S100B, ACHE, TIMP3, HCFC1, CARD17P, OCLN, DRAM1,
SYCP3, SLC46A1, EPHB4, VEGFA, SERPINA10, PSPH, SYN1, NLRP3, FDXR, ARHGAP35, OR10K2, ICMT, PON2, IGLV2-14, PHLDA1, IL18, ATP11A, OLR1

Set: hyperhomocysteinemia
An amino acid metabolic disorder that involves an abnormally large level of homocysteine in the blood. (Human Disease Ontology, DOID_9279)
